Organism: Homo sapiens
Source: Rat Genome Database disease ontology annotations
Evidence codes: IAGP association of genotype and phenotype; ISS sequence or structural similarity

Genes annotated directly (1):
- GNAO1 (G protein subunit alpha o1): IAGP from ClinVar; IAGP from OMIM; IAGP from ClinVar PMID:16199547; 9 more

Disease: developmental and epileptic encephalopathy 17
A developmental and epileptic encephalopathy characterized by onset in the first weeks or months of life of intractable seizures and very poor psychomotor development that has material basis in heterozygous mutation in the GNAO1 gene on chromosome 16q13.
Identifier: DOID:0080450
Synonyms: DEE17; early infantile epileptic encephalopathy 17; EIEE17
Parent terms: is a early infantile epileptic encephalopathy; is a autosomal dominant disease; is a developmental and epileptic encephalopathy
